# bisoprolol pharmacodynamics pathway

Organism: Homo sapiens
Source: Rat Genome Database Pathway Ontology annotations
Evidence codes: EXP inferred from experiment

The pathway of bisoprolol-target interaction and of the biochemical or physiological responses to drug. The drug is a selective antagonist of beta adrenergic type 1 receptor. Genetic variations can cause differences in the response of the organism to the drug.

Genes annotated directly: EXP from SMPDB (60):
- ABCC8 (ATP binding cassette subfamily C member 8)
- ABCC9 (ATP binding cassette subfamily C member 9)
- ADRB1 (adrenoceptor beta 1)
- AGTR1 (angiotensin II receptor type 1)
- ALG10B (ALG10 alpha-1,2-glucosyltransferase B)
- ATP1A1 (ATPase Na+/K+ transporting subunit alpha 1)
- ATP1A2 (ATPase Na+/K+ transporting subunit alpha 2)
- ATP1A3 (ATPase Na+/K+ transporting subunit alpha 3)
- ATP1A4 (ATPase Na+/K+ transporting subunit alpha 4)
- ATP1B1 (ATPase Na+/K+ transporting subunit beta 1)
- ATP1B2 (ATPase Na+/K+ transporting subunit beta 2)
- ATP1B3 (ATPase Na+/K+ transporting subunit beta 3)
- ATP1B4 (ATPase Na+/K+ transporting family member beta 4)
- ATP2A2 (ATPase sarcoplasmic/endoplasmic reticulum Ca2+ transporting 2)
- CACNA1C (calcium voltage-gated channel subunit alpha1 C)
- CACNA1G (calcium voltage-gated channel subunit alpha1 G)
- CACNA1H (calcium voltage-gated channel subunit alpha1 H)
- CACNA2D2 (calcium voltage-gated channel auxiliary subunit alpha2delta 2)
- CACNB1 (calcium voltage-gated channel auxiliary subunit beta 1)
- CALM1 (calmodulin 1)
- CHRM2 (cholinergic receptor muscarinic 2)
- DLG1 (discs large MAGUK scaffold protein 1)
- FXYD2 (FXYD domain containing ion transport regulator 2)
- HCN4 (hyperpolarization activated cyclic nucleotide gated potassium channel 4)
- ITPR1 (inositol 1,4,5-trisphosphate receptor type 1)
- KCNA5 (potassium voltage-gated channel subfamily A member 5)
- KCND3 (potassium voltage-gated channel subfamily D member 3)
- KCNE1 (potassium voltage-gated channel subfamily E regulatory subunit 1)
- KCNE2 (potassium voltage-gated channel subfamily E regulatory subunit 2)
- KCNH2 (potassium voltage-gated channel subfamily H member 2)
- KCNIP2 (potassium voltage-gated channel interacting protein 2)
- KCNJ11 (potassium inwardly rectifying channel subfamily J member 11)
- KCNJ2 (potassium inwardly rectifying channel subfamily J member 2)
- KCNJ3 (potassium inwardly rectifying channel subfamily J member 3)
- KCNJ4 (potassium inwardly rectifying channel subfamily J member 4)
- KCNJ5 (potassium inwardly rectifying channel subfamily J member 5)
- KCNJ8 (potassium inwardly rectifying channel subfamily J member 8)
- KCNK1 (potassium two pore domain channel subfamily K member 1)
- KCNQ1 (potassium voltage-gated channel subfamily Q member 1)
- MYLK (myosin light chain kinase)
- PLCB1 (phospholipase C beta 1)
- PLN (phospholamban)
- PRKACA (protein kinase cAMP-activated catalytic subunit alpha)
- PRKAR1A (protein kinase cAMP-dependent type I regulatory subunit alpha)
- RYR2 (ryanodine receptor 2)
- SCN5A (sodium voltage-gated channel alpha subunit 5)
- SLC8A1 (solute carrier family 8 member A1)
- SNTA1 (syntrophin alpha 1)
- SNTB1 (syntrophin beta 1)
- SNTB2 (syntrophin beta 2)
- TNNC1 (troponin C1, slow skeletal and cardiac type)
- TNNC2 (troponin C2, fast skeletal type)
- TNNI1 (troponin I1, slow skeletal type)
- TNNI2 (troponin I2, fast skeletal type)
- TNNI3 (troponin I3, cardiac type)
- TNNT1 (troponin T1, slow skeletal type)
- TNNT2 (troponin T2, cardiac type)
- TNNT3 (troponin T3, fast skeletal type)
- TPM1 (tropomyosin 1)
- TPM2 (tropomyosin 2)

Identifier: PW:0002158
Parent terms: is a bisoprolol drug pathway
